lipid homeostasis (GO:0055088)
Homo sapiens, miEAA, GO Annotations indirect mature

microRNAs (796):
hsa-let-7a-5p, hsa-let-7b-5p, hsa-let-7c-3p, hsa-let-7c-5p, hsa-let-7d-5p, hsa-let-7e-5p, hsa-let-7f-5p, hsa-let-7g-5p, hsa-let-7i-5p, hsa-miR-1-3p, hsa-miR-101-3p, hsa-miR-103a-3p, hsa-miR-105-5p, hsa-miR-106a-3p, hsa-miR-106a-5p, hsa-miR-106b-5p, hsa-miR-107, hsa-miR-10a-5p, hsa-miR-10b-5p, hsa-miR-1178-3p, hsa-miR-1179, hsa-miR-1185-5p, hsa-miR-1206, hsa-miR-1207-5p, hsa-miR-122-5p,
hsa-miR-1224-5p, hsa-miR-1226-3p, hsa-miR-1227-3p, hsa-miR-1228-3p, hsa-miR-1233-5p, hsa-miR-1234-3p, hsa-miR-1237-3p, hsa-miR-124-3p, hsa-miR-1245a, hsa-miR-1247-3p, hsa-miR-1248, hsa-miR-1249-5p, hsa-miR-1255b-2-3p, hsa-miR-1257, hsa-miR-125a-3p, hsa-miR-125a-5p, hsa-miR-125b-5p, hsa-miR-1266-3p, hsa-miR-1269a, hsa-miR-1269b, hsa-miR-1272, hsa-miR-1273c, hsa-miR-1273h-5p, hsa-miR-1277-5p, hsa-miR-128-3p,
hsa-miR-1281, hsa-miR-1289, hsa-miR-129-5p, hsa-miR-1293, hsa-miR-1294, hsa-miR-1295b-5p, hsa-miR-1297, hsa-miR-1302, hsa-miR-1303, hsa-miR-1304-3p, hsa-miR-1304-5p, hsa-miR-1306-5p, hsa-miR-130a-3p, hsa-miR-130b-3p, hsa-miR-130b-5p, hsa-miR-132-3p, hsa-miR-132-5p, hsa-miR-1323, hsa-miR-134-3p, hsa-miR-134-5p, hsa-miR-1343-3p, hsa-miR-1343-5p, hsa-miR-135a-5p, hsa-miR-135b-3p, hsa-miR-135b-5p,
hsa-miR-138-2-3p, hsa-miR-138-5p, hsa-miR-142-5p, hsa-miR-143-3p, hsa-miR-143-5p, hsa-miR-144-3p, hsa-miR-145-3p, hsa-miR-145-5p, hsa-miR-1468-3p, hsa-miR-146a-3p, hsa-miR-148b-3p, hsa-miR-149-3p, hsa-miR-149-5p, hsa-miR-150-5p, hsa-miR-153-5p, hsa-miR-1538, hsa-miR-1539, hsa-miR-154-5p, hsa-miR-155-3p, hsa-miR-155-5p, hsa-miR-15a-5p, hsa-miR-15b-5p, hsa-miR-16-5p, hsa-miR-17-5p, hsa-miR-181a-5p,
hsa-miR-181b-5p, hsa-miR-181c-5p, hsa-miR-181d-5p, hsa-miR-182-3p, hsa-miR-182-5p, hsa-miR-1827, hsa-miR-183-3p, hsa-miR-183-5p, hsa-miR-186-3p, hsa-miR-186-5p, hsa-miR-18a-5p, hsa-miR-18b-5p, hsa-miR-190a-3p, hsa-miR-191-3p, hsa-miR-1910-3p, hsa-miR-1910-5p, hsa-miR-1911-3p, hsa-miR-1912-3p, hsa-miR-192-5p, hsa-miR-193a-5p, hsa-miR-193b-3p, hsa-miR-193b-5p, hsa-miR-195-5p, hsa-miR-196a-5p, hsa-miR-197-3p,
hsa-miR-1976, hsa-miR-199a-5p, hsa-miR-199b-5p, hsa-miR-19a-3p, hsa-miR-19b-3p, hsa-miR-202-3p, hsa-miR-202-5p, hsa-miR-203a-3p, hsa-miR-204-5p, hsa-miR-2052, hsa-miR-2053, hsa-miR-206, hsa-miR-208a-5p, hsa-miR-208b-5p, hsa-miR-20a-5p, hsa-miR-20b-5p, hsa-miR-21-5p, hsa-miR-211-3p, hsa-miR-211-5p, hsa-miR-2110, hsa-miR-2113, hsa-miR-212-5p, hsa-miR-215-5p, hsa-miR-216a-3p, hsa-miR-216a-5p,
hsa-miR-216b-3p, hsa-miR-216b-5p, hsa-miR-217-5p, hsa-miR-218-5p, hsa-miR-219b-3p, hsa-miR-223-3p, hsa-miR-223-5p, hsa-miR-2276-5p, hsa-miR-2277-3p, hsa-miR-2277-5p, hsa-miR-23a-5p, hsa-miR-23b-5p, hsa-miR-24-1-5p, hsa-miR-24-3p, hsa-miR-2467-3p, hsa-miR-2467-5p, hsa-miR-25-3p, hsa-miR-26a-5p, hsa-miR-26b-5p, hsa-miR-27a-3p, hsa-miR-27b-3p, hsa-miR-27b-5p, hsa-miR-296-3p, hsa-miR-297, hsa-miR-29a-5p,
hsa-miR-301a-5p, hsa-miR-301b-5p, hsa-miR-302a-3p, hsa-miR-302b-3p, hsa-miR-302c-3p, hsa-miR-302c-5p, hsa-miR-302d-3p, hsa-miR-302e, hsa-miR-302f, hsa-miR-3064-3p, hsa-miR-3065-3p, hsa-miR-3074-3p, hsa-miR-3074-5p, hsa-miR-30a-3p, hsa-miR-30b-3p, hsa-miR-30c-5p, hsa-miR-30d-3p, hsa-miR-30e-3p, hsa-miR-3115, hsa-miR-3116, hsa-miR-3118, hsa-miR-3121-5p, hsa-miR-3122, hsa-miR-3123, hsa-miR-3135b,
hsa-miR-3141, hsa-miR-3143, hsa-miR-3150a-3p, hsa-miR-3151-5p, hsa-miR-3157-5p, hsa-miR-3159, hsa-miR-3163, hsa-miR-3165, hsa-miR-3170, hsa-miR-3177-5p, hsa-miR-3180-5p, hsa-miR-3185, hsa-miR-3189-5p, hsa-miR-3190-3p, hsa-miR-3190-5p, hsa-miR-3191-5p, hsa-miR-3192-5p, hsa-miR-3198, hsa-miR-32-5p, hsa-miR-3200-3p, hsa-miR-320a-3p, hsa-miR-328-5p, hsa-miR-329-3p, hsa-miR-329-5p, hsa-miR-335-5p,
hsa-miR-337-3p, hsa-miR-338-3p, hsa-miR-338-5p, hsa-miR-339-5p, hsa-miR-33a-5p, hsa-miR-33b-3p, hsa-miR-340-5p, hsa-miR-342-3p, hsa-miR-34a-3p, hsa-miR-34a-5p, hsa-miR-34b-3p, hsa-miR-34b-5p, hsa-miR-34c-5p, hsa-miR-3529-3p, hsa-miR-3529-5p, hsa-miR-3605-5p, hsa-miR-361-3p, hsa-miR-3611, hsa-miR-3612, hsa-miR-3613-3p, hsa-miR-3614-5p, hsa-miR-3616-5p, hsa-miR-3617-3p, hsa-miR-3617-5p, hsa-miR-362-3p,
hsa-miR-363-3p, hsa-miR-363-5p, hsa-miR-3652, hsa-miR-365a-3p, hsa-miR-365b-3p, hsa-miR-3660, hsa-miR-3665, hsa-miR-367-3p, hsa-miR-3671, hsa-miR-3674, hsa-miR-3679-5p, hsa-miR-3681-3p, hsa-miR-3683, hsa-miR-3686, hsa-miR-3689a-3p, hsa-miR-3689b-3p, hsa-miR-3689c, hsa-miR-3689d, hsa-miR-369-3p, hsa-miR-3714, hsa-miR-371a-3p, hsa-miR-371b-3p, hsa-miR-372-3p, hsa-miR-373-3p, hsa-miR-374a-5p,
hsa-miR-374b-5p, hsa-miR-375-3p, hsa-miR-377-3p, hsa-miR-377-5p, hsa-miR-379-3p, hsa-miR-379-5p, hsa-miR-380-3p, hsa-miR-382-3p, hsa-miR-382-5p, hsa-miR-383-3p, hsa-miR-383-5p, hsa-miR-384, hsa-miR-3910, hsa-miR-3913-3p, hsa-miR-3913-5p, hsa-miR-3915, hsa-miR-3918, hsa-miR-3919, hsa-miR-3921, hsa-miR-3925-3p, hsa-miR-3926, hsa-miR-3934-3p, hsa-miR-3940-5p, hsa-miR-3941, hsa-miR-3943,
hsa-miR-3973, hsa-miR-3977, hsa-miR-409-3p, hsa-miR-410-3p, hsa-miR-411-3p, hsa-miR-411-5p, hsa-miR-412-3p, hsa-miR-421, hsa-miR-423-5p, hsa-miR-424-5p, hsa-miR-4252, hsa-miR-4262, hsa-miR-4264, hsa-miR-4271, hsa-miR-4272, hsa-miR-4279, hsa-miR-4282, hsa-miR-4284, hsa-miR-4286, hsa-miR-4287, hsa-miR-4289, hsa-miR-4292, hsa-miR-4294, hsa-miR-4298, hsa-miR-4299,
hsa-miR-4302, hsa-miR-4304, hsa-miR-4307, hsa-miR-4308, hsa-miR-4309, hsa-miR-4315, hsa-miR-4316, hsa-miR-432-3p, hsa-miR-432-5p, hsa-miR-4325, hsa-miR-4328, hsa-miR-433-5p, hsa-miR-4421, hsa-miR-4425, hsa-miR-4427, hsa-miR-4430, hsa-miR-4433a-3p, hsa-miR-4433b-3p, hsa-miR-4438, hsa-miR-4440, hsa-miR-4447, hsa-miR-4451, hsa-miR-4452, hsa-miR-4458, hsa-miR-4465,
hsa-miR-4466, hsa-miR-4472, hsa-miR-4473, hsa-miR-4474-3p, hsa-miR-4479, hsa-miR-4483, hsa-miR-4485-5p, hsa-miR-4495, hsa-miR-4496, hsa-miR-449a, hsa-miR-449b-3p, hsa-miR-449c-3p, hsa-miR-4500, hsa-miR-4501, hsa-miR-4504, hsa-miR-4507, hsa-miR-450a-1-3p, hsa-miR-450a-2-3p, hsa-miR-4512, hsa-miR-4514, hsa-miR-4524a-3p, hsa-miR-4524a-5p, hsa-miR-4524b-3p, hsa-miR-4524b-5p, hsa-miR-4526,
hsa-miR-4529-3p, hsa-miR-4537, hsa-miR-455-3p, hsa-miR-455-5p, hsa-miR-4637, hsa-miR-4639-5p, hsa-miR-4640-5p, hsa-miR-4645-5p, hsa-miR-4648, hsa-miR-4649-3p, hsa-miR-4650-3p, hsa-miR-4653-5p, hsa-miR-4654, hsa-miR-4659a-3p, hsa-miR-4659a-5p, hsa-miR-4659b-3p, hsa-miR-4659b-5p, hsa-miR-4662a-5p, hsa-miR-4665-3p, hsa-miR-4668-5p, hsa-miR-4670-3p, hsa-miR-4671-3p, hsa-miR-4672, hsa-miR-4673, hsa-miR-4676-5p,
hsa-miR-4677-3p, hsa-miR-4679, hsa-miR-4680-3p, hsa-miR-4683, hsa-miR-4684-5p, hsa-miR-4685-3p, hsa-miR-4685-5p, hsa-miR-4687-5p, hsa-miR-4689, hsa-miR-4691-3p, hsa-miR-4691-5p, hsa-miR-4692, hsa-miR-4693-3p, hsa-miR-4695-3p, hsa-miR-4696, hsa-miR-4698, hsa-miR-4699-5p, hsa-miR-4700-3p, hsa-miR-4701-5p, hsa-miR-4715-3p, hsa-miR-4717-5p, hsa-miR-4722-3p, hsa-miR-4725-3p, hsa-miR-4726-5p, hsa-miR-4727-5p,
hsa-miR-4728-5p, hsa-miR-4731-5p, hsa-miR-4732-5p, hsa-miR-4733-3p, hsa-miR-4735-3p, hsa-miR-4735-5p, hsa-miR-4736, hsa-miR-4742-3p, hsa-miR-4745-3p, hsa-miR-4747-5p, hsa-miR-4752, hsa-miR-4755-3p, hsa-miR-4757-5p, hsa-miR-4762-3p, hsa-miR-4763-3p, hsa-miR-4763-5p, hsa-miR-4764-5p, hsa-miR-4768-3p, hsa-miR-4768-5p, hsa-miR-4769-3p, hsa-miR-4769-5p, hsa-miR-4772-3p, hsa-miR-4772-5p, hsa-miR-4773, hsa-miR-4775,
hsa-miR-4776-3p, hsa-miR-4778-3p, hsa-miR-4778-5p, hsa-miR-4789-5p, hsa-miR-4793-5p, hsa-miR-4794, hsa-miR-4795-5p, hsa-miR-4797-3p, hsa-miR-4797-5p, hsa-miR-4802-3p, hsa-miR-4803, hsa-miR-483-3p, hsa-miR-484, hsa-miR-488-5p, hsa-miR-489-3p, hsa-miR-491-5p, hsa-miR-497-5p, hsa-miR-498-5p, hsa-miR-4999-3p, hsa-miR-5001-3p, hsa-miR-5004-3p, hsa-miR-5009-5p, hsa-miR-5010-3p, hsa-miR-5011-5p, hsa-miR-503-5p,
hsa-miR-504-3p, hsa-miR-505-3p, hsa-miR-505-5p, hsa-miR-506-3p, hsa-miR-5089-3p, hsa-miR-509-3p, hsa-miR-510-3p, hsa-miR-511-3p, hsa-miR-511-5p, hsa-miR-513a-5p, hsa-miR-515-3p, hsa-miR-515-5p, hsa-miR-5187-3p, hsa-miR-5189-3p, hsa-miR-518a-5p, hsa-miR-5193, hsa-miR-5195-3p, hsa-miR-5196-5p, hsa-miR-519a-3p, hsa-miR-519b-3p, hsa-miR-519c-3p, hsa-miR-519d-3p, hsa-miR-519e-3p, hsa-miR-519e-5p, hsa-miR-520a-3p,
hsa-miR-520a-5p, hsa-miR-520b-3p, hsa-miR-520c-3p, hsa-miR-520d-3p, hsa-miR-520e-3p, hsa-miR-520f-3p, hsa-miR-520g-3p, hsa-miR-520h, hsa-miR-525-5p, hsa-miR-526b-3p, hsa-miR-526b-5p, hsa-miR-527, hsa-miR-542-3p, hsa-miR-543, hsa-miR-545-3p, hsa-miR-548a-3p, hsa-miR-548a-5p, hsa-miR-548ab, hsa-miR-548ad-5p, hsa-miR-548ae-3p, hsa-miR-548ae-5p, hsa-miR-548ag, hsa-miR-548ah-3p, hsa-miR-548ai, hsa-miR-548aj-3p,
hsa-miR-548ak, hsa-miR-548am-3p, hsa-miR-548am-5p, hsa-miR-548ap-5p, hsa-miR-548aq-3p, hsa-miR-548aq-5p, hsa-miR-548ar-3p, hsa-miR-548ar-5p, hsa-miR-548as-5p, hsa-miR-548at-5p, hsa-miR-548au-5p, hsa-miR-548av-5p, hsa-miR-548ay-5p, hsa-miR-548az-3p, hsa-miR-548b-5p, hsa-miR-548ba, hsa-miR-548bb-5p, hsa-miR-548c-3p, hsa-miR-548c-5p, hsa-miR-548d-5p, hsa-miR-548e-3p, hsa-miR-548f-3p, hsa-miR-548h-5p, hsa-miR-548i, hsa-miR-548j-3p,
hsa-miR-548j-5p, hsa-miR-548k, hsa-miR-548l, hsa-miR-548n, hsa-miR-548o-3p, hsa-miR-548o-5p, hsa-miR-548p, hsa-miR-548s, hsa-miR-548w, hsa-miR-548x-3p, hsa-miR-548y, hsa-miR-552-3p, hsa-miR-556-5p, hsa-miR-5571-3p, hsa-miR-5571-5p, hsa-miR-5580-3p, hsa-miR-5582-3p, hsa-miR-5582-5p, hsa-miR-5585-5p, hsa-miR-5589-5p, hsa-miR-559, hsa-miR-5590-3p, hsa-miR-5590-5p, hsa-miR-567, hsa-miR-5680,
hsa-miR-5681b, hsa-miR-569, hsa-miR-5692b, hsa-miR-5692c, hsa-miR-5693, hsa-miR-5694, hsa-miR-5698, hsa-miR-5699-3p, hsa-miR-570-3p, hsa-miR-570-5p, hsa-miR-573, hsa-miR-5739, hsa-miR-574-5p, hsa-miR-575, hsa-miR-577, hsa-miR-578, hsa-miR-579-3p, hsa-miR-582-3p, hsa-miR-588, hsa-miR-590-3p, hsa-miR-593-3p, hsa-miR-595, hsa-miR-596, hsa-miR-601, hsa-miR-603,
hsa-miR-607, hsa-miR-6077, hsa-miR-6081, hsa-miR-6083, hsa-miR-6086, hsa-miR-613, hsa-miR-6134, hsa-miR-615-3p, hsa-miR-619-5p, hsa-miR-624-3p, hsa-miR-627-5p, hsa-miR-629-3p, hsa-miR-629-5p, hsa-miR-633, hsa-miR-636, hsa-miR-641, hsa-miR-644a, hsa-miR-646, hsa-miR-6499-3p, hsa-miR-650, hsa-miR-6500-3p, hsa-miR-6504-3p, hsa-miR-6508-5p, hsa-miR-651-5p, hsa-miR-6510-5p,
hsa-miR-6511a-5p, hsa-miR-6513-3p, hsa-miR-6513-5p, hsa-miR-6516-3p, hsa-miR-6516-5p, hsa-miR-652-3p, hsa-miR-653-3p, hsa-miR-654-3p, hsa-miR-656-3p, hsa-miR-656-5p, hsa-miR-660-3p, hsa-miR-661, hsa-miR-664a-5p, hsa-miR-664b-3p, hsa-miR-665, hsa-miR-670-3p, hsa-miR-6716-5p, hsa-miR-6717-5p, hsa-miR-6719-3p, hsa-miR-6720-3p, hsa-miR-6727-3p, hsa-miR-6728-3p, hsa-miR-6730-3p, hsa-miR-6732-3p, hsa-miR-6736-3p,
hsa-miR-6742-3p, hsa-miR-6742-5p, hsa-miR-6744-3p, hsa-miR-6745, hsa-miR-6747-3p, hsa-miR-6748-5p, hsa-miR-6749-3p, hsa-miR-675-5p, hsa-miR-6754-3p, hsa-miR-6756-5p, hsa-miR-6757-5p, hsa-miR-6760-5p, hsa-miR-6763-5p, hsa-miR-6765-3p, hsa-miR-6766-5p, hsa-miR-6768-3p, hsa-miR-6768-5p, hsa-miR-6769a-5p, hsa-miR-6769b-5p, hsa-miR-6771-3p, hsa-miR-6776-3p, hsa-miR-6778-3p, hsa-miR-6778-5p, hsa-miR-6779-5p, hsa-miR-6780a-5p,
hsa-miR-6780b-5p, hsa-miR-6781-5p, hsa-miR-6783-3p, hsa-miR-6785-5p, hsa-miR-6787-3p, hsa-miR-6788-3p, hsa-miR-6791-3p, hsa-miR-6791-5p, hsa-miR-6792-3p, hsa-miR-6795-5p, hsa-miR-6796-5p, hsa-miR-6797-5p, hsa-miR-6799-5p, hsa-miR-6807-5p, hsa-miR-6808-5p, hsa-miR-6809-3p, hsa-miR-6810-5p, hsa-miR-6813-3p, hsa-miR-6817-3p, hsa-miR-6817-5p, hsa-miR-6818-3p, hsa-miR-6823-5p, hsa-miR-6825-5p, hsa-miR-6829-3p, hsa-miR-6830-3p,
hsa-miR-6832-3p, hsa-miR-6832-5p, hsa-miR-6833-3p, hsa-miR-6833-5p, hsa-miR-6836-3p, hsa-miR-6837-3p, hsa-miR-6837-5p, hsa-miR-6838-5p, hsa-miR-6843-3p, hsa-miR-6844, hsa-miR-6848-3p, hsa-miR-6849-3p, hsa-miR-6851-5p, hsa-miR-6852-5p, hsa-miR-6854-5p, hsa-miR-6855-5p, hsa-miR-6857-5p, hsa-miR-6858-5p, hsa-miR-6867-5p, hsa-miR-6868-3p, hsa-miR-6870-3p, hsa-miR-6873-3p, hsa-miR-6875-3p, hsa-miR-6878-3p, hsa-miR-6880-5p,
hsa-miR-6882-3p, hsa-miR-6883-5p, hsa-miR-6885-5p, hsa-miR-6887-5p, hsa-miR-6890-3p, hsa-miR-6890-5p, hsa-miR-6893-5p, hsa-miR-6895-3p, hsa-miR-6895-5p, hsa-miR-7-5p, hsa-miR-7106-5p, hsa-miR-7107-5p, hsa-miR-7109-5p, hsa-miR-711, hsa-miR-7110-3p, hsa-miR-7112-5p, hsa-miR-7113-3p, hsa-miR-7150, hsa-miR-7151-3p, hsa-miR-7152-5p, hsa-miR-7156-3p, hsa-miR-7159-5p, hsa-miR-744-5p, hsa-miR-7515, hsa-miR-764,
hsa-miR-765, hsa-miR-766-3p, hsa-miR-769-5p, hsa-miR-770-5p, hsa-miR-7703, hsa-miR-7844-5p, hsa-miR-7845-5p, hsa-miR-7847-3p, hsa-miR-7853-5p, hsa-miR-7854-3p, hsa-miR-7855-5p, hsa-miR-7977, hsa-miR-8053, hsa-miR-8054, hsa-miR-8055, hsa-miR-8058, hsa-miR-8062, hsa-miR-8064, hsa-miR-8066, hsa-miR-8067, hsa-miR-8070, hsa-miR-8074, hsa-miR-8079, hsa-miR-8081, hsa-miR-8086,
hsa-miR-8485, hsa-miR-874-5p, hsa-miR-877-5p, hsa-miR-887-5p, hsa-miR-891a-3p, hsa-miR-92a-1-5p, hsa-miR-92a-3p, hsa-miR-92b-3p, hsa-miR-92b-5p, hsa-miR-93-3p, hsa-miR-93-5p, hsa-miR-935, hsa-miR-937-5p, hsa-miR-939-3p, hsa-miR-939-5p, hsa-miR-940, hsa-miR-942-5p, hsa-miR-95-5p, hsa-miR-9500, hsa-miR-98-5p, hsa-miR-99a-5p
